Organism: Homo sapiens
Source: BloodGen3 blood transcription modules
Method: co-expression across 16 blood transcriptome conditions

Genes (22):
AAK1, BRWD1, CDK11A, FAM13A, FICD, HM13, LOC441155, LOC643977, LOC647691, HS.371060, HS.563486, HS.571887, PTGR3, RAP1A, RASA2, SCARNA9, SSH1, UBE2Z, UGP2, VAPA, VPS13B, VPS13C

Module: M15.73 Cell cycle
Module aggregate: A30
